Relations of Homo sapiens LMBRD1 in curated interaction databases, through Pathway Commons

LMBRD1 interacts with ABCD4 (IntAct) [PMID 27456980, 28572511]; CANX (BioGRID) [PMID 35271311]; CSGALNACT2 (IntAct/BioGRID) [PMID 28514442]; HNRNPC (BioGRID) [PMID 22939629]; MBOAT7 (IntAct/BioGRID) [PMID 28514442]; RPN1 (IntAct/BioGRID) [PMID 30021884]; STX12 (BioGRID) [PMID 35271311]; TCP11 (IntAct/BioGRID) [PMID 32296183]; VAMP3 (BioGRID) [PMID 35271311].